GO term: meiotic spindle assembly checkpoint signaling
Species: Caenorhabditis elegans
Database: Gene Ontology annotations
Description: A signal transduction process that contributes to a meiotic spindle assembly checkpoint, that delays the metaphase/anaphase transition of a meiotic cell cycle until the spindle is correctly assembled and chromosomes are attached to the spindle.
Identifier: GO:0033316
Synonyms: meiotic spindle assembly checkpoint; signal transduction involved in meiotic spindle assembly checkpoint
Parent terms: is a meiotic spindle checkpoint signaling; is a spindle assembly checkpoint signaling
Aspect: biological process
Evidence codes: IDA direct assay; IGI genetic interaction

Genes annotated directly (1):
- bub-3 (Mitotic checkpoint protein bub-3): involved in, IGI with san-1 PMID:18248670

Complexes and other annotated entities (1):
- Mitotic spindle assembly checkpoint mad-1-mad-2 complex: involved in, IDA PMID:24567362
